Organism: Homo sapiens
Source: KEA3, GTEx.coexp library
Content: genes co-expressed with the kinase across GTEx samples

Co-expressed genes (300):
ACTA2, ACTA2-AS1, ACTN1, ADAMTS9-AS2, ADAMTSL3, ADARB1, ADCY5, ADCY9, ALDH1B1, AMIGO2, AMOTL1, ANGPTL1, ANO6, AOPEP, ARHGAP10, ARHGEF17, ARHGEF25, ARHGEF39, BAG2, BCL7B, BMPR1A, C1orf54, C1QTNF2, C1QTNF7, CACNA1C,
CACNA1H, CALD1, CAMK2G, CAVIN3, CBX7, CC2D2A, CCDC102A, CCDC107, CFL2, CHURC1, CLIC4, CNN1, COL14A1, COL21A1, COL4A2, COL8A2, COPZ2, CPED1, CPXM2, CRTC3, CRYZL1, CSPG4, CSRP1, CSRP2, CTF1,
CTPS1, CUEDC1, CZIB, DACT3, DAPK3, DCHS1, DES, DHX35, DIP2C, DIXDC1, DMD, DMPK, DMWD, DNAJB5, DORIP1, DPYSL3, DSTN, DUSP3, EHBP1L1, EMILIN1, EML1, ENAH, EOGT, EPM2A, ESD,
ESYT2, FAM20B, FBLIM1, FBXL22, FERMT2, FHL1, FILIP1, FILIP1L, FLNA, FOXC1, FOXC2, FOXJ2, FOXP1, FRY, FTX, FYCO1, GPC4, GPR20, GPR21, GUCY1A1, HACD1, HAND2, HAND2-AS1, HCCAT5, HECTD2,
HEPH, HEY2, HOXA2, HOXA3, HSPB8, HTR1B, IGSF9B, ILK, IMMP2L, INAFM2, INPP5A, INPP5B, IRAG1, ITGA1, ITGA7, ITGA8, JAM3, JPH2, KANK1, KANK2, KCNA5, KCNMA1, KCNMA1-AS1, KCNMB1, KCNQ4,
KCTD10, KIF13A, KLHL23, KLHL42, LDLRAD2, LIMS2, LINC00689, LINC01278, LINC01600, LINC02398, LMOD1, LOXL1-AS1, LPP, LRCH2, LRRFIP1, LTBP1, MAF1, MAFK, MAP3K20, MARVELD1, MBNL1, MBNL1-AS1, MCAM, MEF2D, METTL24,
MFGE8, MIR497HG, MMGT1, MN1, MOB2, MRGPRD, MRGPRF, MRGPRF-AS1, MSRB3, MUS81, MXRA7, MYH11, MYL6, MYL9, MYLK, MYOCD, NAV2, NEXN, NFIC, NIBAN1, NPR2, NR1H2, NT5DC3, NTF3, NXPH3,
OPN1SW, OSR1, OSTM1, PACERR, PALLD, PCDH7, PCDHB10, PCDHB12, PCDHB7, PCDHB9, PCSK7, PDE3A, PDE5A, PDLIM3, PDLIM7, PDZRN3, PDZRN4, PGM5, PKD2, PKIG, PLEKHO1, PM20D2, POPDC1, PPP1CB, PPP1R12A,
PPP1R12B, PPP1R14A, PRDM11, PRDM6, PRKAB2, PRKG1, PRKRA, PRUNE2, PTGIS, RAB23, RAMP1, RAP1A, RASL12, RASSF3, RBPMS, RCAN2, RNF150, RNF180, RNF216-IT1, RPTOR, RRAS, RSU1, RTL8B, RUSC2, RWDD1,
S1PR3, SACS-AS1, SBDS, SCMH1, SEC23A, SELENOM, SERTAD4-AS1, SETBP1, SETD1B, SGCA, SGCB, SGCD, SH3BGRL, SIVA1, SIX5, SLC26A10P, SLC2A4, SLMAP, SMIM10, SMOC2, SMTN, SOBP, SOD3, SORBS1, SPIN2B,
SPOP, SRF, SSPN, STK38L, SUSD5, SVIL, SYDE1, SYNC, SYNM, SYNPO2, TAF5L, TAGLN, TBC1D1, TBXA2R, TCEAL1, TEAD3, TES, TGFB1I1, THOC5, THRB, TLN1, TMEM47, TNFSF12, TNRC18, TNS1,
TOB1-AS1, TOR1AIP1, TPM1, TPM2, TRABD2B, TSPAN2, TTC23, TTLL11, TWSG1, UBE2Q2, UFSP2, USP3-AS1, VCL, VEZF1, VIPR2, WDR1, WFDC1, WTIP, WWTR1, ZEB1, ZFHX3, ZNF362, ZNF639, ZNF71, ZNF784

Kinase: SPEG (striated muscle enriched protein kinase)
